Chemical and Drug Induced Liver Injury
Homo sapiens, DisGeNET, curated associations

UMLS: C4277682
Class: Disease or Syndrome

Associated genes (404):
ACTB, APOH, CA3, CAT, CYP2E1, GCLC, GPT, GSR, GSTM1, HMOX1, IL1B, ABCB1, POLG, TNF, VWF, NR1H4, HLA-A, HLA-DQB1, NAT2, ACTN4, ADAM8, AGT, AHR, ALB, ALDH9A1,
ALDOB, AMBP, ANXA2, ANXA6, APOA1, APOE, ARG1, ARNT, BAX, BDH1, BDKRB2, BLVRB, BTD, SERPING1, C3, CANX, SERPINA6, CDC25B, CDS1, CHRM3, CKB, CLU, ABCC2, COL3A1, CP,
CPS1, CRP, CSF3, CTNNB1, CTSE, CYP1A2, CYP2A6, CYP2B6, CYP2C19, CYP2C9, CYP3A4, CYP8B1, DBT, DDB1, GADD45A, DHFR, DLAT, DSC2, E2F1, ECHS1, EIF4EBP2, CELA1, ENO1, EPHX1, ERN1,
F3, ACSL1, FASN, FGA, FLT1, FMO3, NR5A2, GC, GDI1, GCLM, GOT1, GPD1, GRK4, CXCL1, GSN, GSTA4, GSTM2, GSTM3, GSTM4, GSTP1, GSTT1, HADHA, CFH, HLA-B, HLA-DRB1,
HMGB1, HPD, HPX, HRH2, HSPA5, IFNA2, IFNG, IGF1, IL1A, IL4, IL6, IL11, IL17A, IL18, CXCL10, IRAK1, ITPR1, JUND, KNG1, KRT8, KRT18, LBP, LCN2, LGALS3, FADS1,
LTF, MAT1A, DNAJB9, MDH1, ME1, MAP3K5, MMP2, MMP9, ABCC1, MST1, MST1R, MTHFR, NDUFS3, NFE2L2, NME2, NOTCH1, PNP, OGDH, P4HB, PAH, PC, PCOLCE, PCYT1A, PDK4, PGM1,
PLAT, PLG, PLS3, POLR2G, PON1, PPARA, MED1, PRKCD, PRKDC, PTGS2, PYGL, PZP, RASA1, RBP1, S100A11, CCL2, SHC1, SLPI, SOD1, SOD2, SOD3, SORD, SORL1, SPP1, SRP72,
SULT1E1, SULT2B1, SUOX, TALDO1, TBXA2R, TF, NR2F2, TGFBR1, TLR5, CCT3, TTR, COL14A1, VEGFA, VIM, TUBA1A, IL1R2, REEP5, USP5, ACOX3, TAGLN2, NR0B2, PEX11A, GGH, NR1I2, WASL,
SELENBP1, F2RL3, RGN, AIFM1, FCMR, LRAT, NREP, ADIPOQ, SLC22A8, FADS2, GSTO1, ATG5, GDA, EDEM1, PUM1, PAN2, XYLB, NR1I3, ABI1, NR1H3, ACTR3, AASS, BPNT1, TUBB4B, CAP1,
PDLIM5, PNRC1, IMMT, RIPK3, PARK7, CCT5, GANAB, BRD4, PANX1, HACL1, SLC13A4, HAVCR1, EIF2AK1, ERLEC1, CFAP20, NOX4, IL22, TMED7, LAP3, HAO2, ATP6V1D, DHRS7, SPIN2A, UGT1A9, OCIAD1,
TMEM38B, ECHDC1, DNAJC12, MCCC1, COQ9, SENP2, TCTN1, UBA5, UNC93B1, MAP1LC3B, SESN2, SLC10A7, TMEM164, TMEM117, DGAT2, ATOH8, CADPS2, SNX18, RDH13, SGF29, SLC25A29, MTPN, CCDC80, NFXL1, ALDH1L2,
PPTC7, ZDHHC23, PTF1A, H19, MALAT1, MIRLET7B, MIRLET7C, MIRLET7D, MIRLET7G, MIRLET7I, MIR100, MIR107, MIR10A, MIR10B, MIR1-1, MIR122, MIR125B1, MIR125B2, MIR130A, MIR130B, MIR132, MIR141, MIR142, MIR143, MIR148A,
MIR149, MIR150, MIR152, MIR17, MIR18A, MIR181C, MIR188, MIR191, MIR192, MIR193A, MIR194-1, MIR19A, MIR200C, MIR21, MIR210, MIR217, MIR218-1, MIR22, MIR221, MIR222, MIR23A, MIR23B, MIR27B, MIR29B2, MIR29C,
MIR301A, MIR30A, MIR30B, MIR320A, MIR34A, MIR34C, MIR93, MIR99A, SULT1C3, MIR328, MIR335, MIR337, MIR338, MIR342, MIR345, MIR367, MIR361, MIR378A, MIR423, MIR362, MIR452, MIR410, MIR193B, MIR497, MIR499A,
MIR503, MIR505, MIR483, MIR484, MIR455, MIR33B, MIR421, MIR532, MIR574, MIR589, MIR592, MIR625, MIR627, MIR629, MIR651, MIR660, CCR2, MIR766, MIR744, MIR877, MIR885, MIR1468, MIR1246, MIR1247, MIR1249,
MIR1307, MIR1306, MIR1285-1, MIR1291, MIR1260A, MIR1304, MIR1290, MIR1303, MIR764, MIR378C, MIR1260B, MIR3615, MIR4448, MIR4507, MIR151B, MIR4516, MIR378I, MIR3591, MIR4492, MIR1343, MIR5588, MIR5196, MIR6815, MIR6852, MIR7704,
MIR4433B, MIR7977, MIR1273H, MIR6741
